Organism: Homo sapiens
Source: KEA3, KinomeScan library
Content: kinases bound by a drug in KINOMEscan assays

Kinases bound (7):
STK17B BMP2K STK17A ABL1 FLT3 MLCK MAP3K19

Set: KW2449
